Organism: Escherichia coli K-12
Source: Gene Ontology annotations
Aspect: biological process
Evidence codes: IBA biological aspect of ancestor; IDA direct assay; IEA electronic annotation; IMP mutant phenotype

Genes annotated directly (9):
- carA (carbamoyl-phosphate synthetase small subunit): acts upstream of or within, IMP PMID:5319709 | involved in, IEA
- pyrB (aspartate carbamoyltransferase catalytic subunit): involved in, IDA PMID:22906065; IEA
- pyrC (dihydroorotase): acts upstream of or within, IMP PMID:6370696 | involved in, IBA
- pyrD (dihydroorotate dehydrogenase, type 2): acts upstream of or within, IMP PMID:6370696 | involved in, IEA; IBA
- pyrE (orotate phosphoribosyltransferase): acts upstream of or within, IMP PMID:8501045 | involved in, IBA
- pyrF (orotidine-5'-phosphate decarboxylase): acts upstream of or within, IMP PMID:6370696 | involved in, IEA; IBA
- pyrI (aspartate carbamoyltransferase, PyrI subunit): involved in, IDA PMID:22906065; IEA; IBA
- sgbH (3-keto-L-gulonate-6-phosphate decarboxylase SgbH): involved in, IEA
- ulaD (3-keto-L-gulonate-6-phosphate decarboxylase UlaD): involved in, IEA

Complexes and other annotated entities (1):
- Aspartate carbamoyltransferase complex: involved in, IDA PMID:22906065

GO term: 'de novo' pyrimidine nucleobase biosynthetic process
The chemical reactions and pathways resulting in the formation of pyrimidine nucleobases, 1,3-diazine, organic nitrogenous bases, beginning with the synthesis of a pyrimidine ring from simpler precursors.
Identifier: GO:0006207
Synonyms: 'de novo' pyrimidine base anabolism; 'de novo' pyrimidine base biosynthesis; 'de novo' pyrimidine base biosynthetic process; 'de novo' pyrimidine base formation; 'de novo' pyrimidine base synthesis
Parent terms: is a pyrimidine nucleobase biosynthetic process
